resistance to chemicals: increased (spermine)
Saccharomyces cerevisiae S288C, Saccharomyces Genome Database phenotype annotations

Parent terms: is a resistance to chemicals: increased

Genes whose perturbation gives this phenotype (31):
- RRT16 (Dubious open reading frame; unlikely to encode a functional protein, based on available experimental and comparative sequence data; partially overlaps verified gene INP52; identified in a screen for mutants with decreased levels of rDNA transcription): null, systematic mutation set PMID:21724935
- PUF4 (Puf4p): null, systematic mutation set PMID:21724935
- VMA6 (H(+)-transporting V0 sector ATPase subunit d): null, systematic mutation set PMID:21724935
- TDH3 (glyceraldehyde-3-phosphate dehydrogenase (phosphorylating) TDH3): null, systematic mutation set PMID:21724935
- PTK2 (protein kinase PTK2): unspecified, classical genetics, magnesium-limited synthetic medium PMID:9920864; null, classical genetics, resistant to toxic levels of spermine PMID:15855155; null, systematic mutation set PMID:21724935
- TPO3 (spermine transporter): overexpression, classical genetics, magnesium-limited synthetic medium PMID:11171066
- ABP1 (Abp1p): null, systematic mutation set PMID:21724935
- MYO5 (myosin 5): null, systematic mutation set PMID:21724935
- FES1 (Hsp70 nucleotide exchange factor FES1): null, classical genetics, resistant to toxic levels of spermine PMID:15855155; null, systematic mutation set PMID:21724935
- PAR32 (Par32p): null, systematic mutation set PMID:21724935
- HFI1 (Hfi1p): null, systematic mutation set PMID:21724935
- SUR2 (sphingosine hydroxylase): null, systematic mutation set PMID:21724935
- LAF1 (Laf1p): null, systematic mutation set PMID:21724935
- RTK1 (putative serine/threonine protein kinase RTK1): null, systematic mutation set PMID:21724935
- HRK1 (putative serine/threonine protein kinase HRK1): null, systematic mutation set PMID:21724935
- TPO1 (polyamine transporter TPO1): overexpression, classical genetics, magnesium-limited synthetic medium PMID:9920864; overexpression, classical genetics, magnesium-limited synthetic medium PMID:11171066; overexpression, classical genetics PMID:15637075
- INP52 (phosphatidylinositol-3-/phosphoinositide 5-phosphatase INP52): null, systematic mutation set PMID:21724935
- TPO4 (Tpo4p): overexpression, classical genetics, magnesium-limited synthetic medium PMID:11171066
- TPO2 (spermine transporter): overexpression, classical genetics, magnesium-limited synthetic medium PMID:11171066
- AGP2 (Agp2p): null, classical genetics, resistant to toxic levels of spermine PMID:15855155; null, classical genetics PMID:19767828
- YPL182C: null, systematic mutation set PMID:21724935
- NCL1 (tRNA (cytosine-C5-)-methyltransferase): null, systematic mutation set PMID:21724935
- BRP1 (Brp1p): null, classical genetics, intermediate level of resistance to toxic levels of spermine PMID:15855155; null, systematic mutation set PMID:21724935
- YDL172C: null, systematic mutation set PMID:21724935
- SGF11 (SAGA histone acetyltransferase complex subunit SGF11): null, systematic mutation set PMID:21724935
- PPZ1 (salt homeostasis regulator): null, systematic mutation set PMID:21724935
- DBP7 (putative ATP-dependent RNA helicase): null, systematic mutation set PMID:21724935
- UBP8 (ubiquitin-specific protease UBP8): null, systematic mutation set PMID:21724935
- SIS2 (phosphopantothenoylcysteine decarboxylase complex subunit SIS2): overexpression, classical genetics PMID:16956380
- SKY1 (serine/threonine protein kinase SKY1): null, classical genetics, resistant to toxic levels of spermine PMID:15855155; null, systematic mutation set PMID:21724935
- SAP185 (Sap185p): null, systematic mutation set PMID:21724935
